Organism: Homo sapiens
Source: MSigDB 2026.2.Hs, BioCarta pathways

Members (8):
CDC42, PAK1, PDGFRA, PIK3CA, PIK3R1, RAC1, RHOA, WASL

Gene set: BIOCARTA_CDC42RAC_PATHWAY
Role of PI3K subunit p85 in regulation of Actin Organization and Cell Migration. Migration of cells is involved in essential functions such as development, invasiveness of cancer cells, leukocyte movement toward chemotactic signals, and fibroblast response to injury. Cells can migrate in a specific direction in response to extracellular signals through pathways that trigger changes in the cytoskeleton, particularly actin filaments, increasing lamellipodia and filopodia formation and decreasing focal adhesions. Factors like PDGF activate PI3 kinase and multiple pathways downstream to stimulate cell migration. One pathway regulating migration through the p85 regulatory subunit of PI3 kinase does not require PI3-kinase activity. In this pathway, p85 of PI3-kinase activates cdc42, which activates N-Wasp (Wiskott-Aldrich Syndrome Protein) to regulate ARP-2/3. ARP-2/3 is a complex of proteins localized at the leading edge of moving cells that nucleates the formation of new actin fibers and interacts with Wasp to stimulate migration. The cdc42 pathway also regulates p21-activate kinase 1 (PAK1). Another pathway by which PI3 kinase regulates migration is through the small GTPase Rac. PAK1 is a downstream target of Rac as well as cdc42. Downstream of Rac and PAK1, Myosin light chain kinase (MLCK) phosphorylates myosin light chain to increase cell migration. The regulation of the localization and activity of signaling factors creates coordinated pathways linking extracellular signals and cellular migration.
